Organism: Homo sapiens
Source: miEAA, NPInter mature

microRNAs (3):
hsa-miR-4288 hsa-miR-632 hsa-miR-941

microRNA set: POLR2J4
